Organism: Drosophila melanogaster
Source: ChIP-Atlas target genes
Method: ChIP-seq peaks within 1 kb of the transcription start site, averaged over public experiments; at most 1,000 genes are listed

Genes ranked by mean peak score (1000):
CG6791, CG11007, tws, bai, Ythdf, E(Pc), DNAlig3, Flo1, CG30466, ave, Rpn6, SERCA, superdeath, Alg13, Snap24, CG8478, Snx27, Nrg, H, mtSSB, Creld, Hacl, RhoGAP93B, Capr, CG4502,
Gp150, CG1965, CG1105, Dpit47, Adf1, CG32939, CG18542, MED7, Cap-H2, CG8204, CG5916, Mic26-27, CG11857, eca, CG14441, CG14440, RpL32, CG7943, Ube3a, CG7600, Epg5, pds5, Mppe, kibra, hts,
CalpA, p24-2, Unc-115b, tej, Oatp30B, janB, janA, Sry-beta, Sry-alpha, CG2924, ORY, Coq7, CG9175, Prosalpha7, CG1671, CG8613, pug, CG46459, CG14683, Pym, CG9636, CG33722, CG18749, hpo, CG31122,
CG15120, CG10864, His4:CG33909, His4:CG33905, His4:CG33903, His4:CG33901, His4:CG33889, His4:CG33887, His4:CG33885, His4:CG33883, His4:CG31611, His3:CG33866, His3:CG33863, His3:CG33860, His3:CG33857, His3:CG33854, His3:CG33851, His3:CG33848, His3:CG33845, His3:CG33842, His3:CG33839, His3:CG33836, His3:CG33833, His3:CG33830, His3:CG33827,
His3:CG33824, His3:CG33821, His3:CG33818, His3:CG33815, His3:CG33812, His3:CG33809, His3:CG33806, His3:CG33803, His3:CG31613, CG13096, CG5510, SCCRO4, Pex23, CG5273, rngo, Cdc50, Unc50, CG8043, CG11755, CG13692, CG11885, PolA1, hdm, Ykt6, CG4281,
CG14054, CG6325, SMC1, Hsp68, PGAP3, Hsepi, CkIIalpha-i3, CG13896, XNP, CG5116, CG42488, Sf3a1, Irc, Kyat, eIF3f1, TAF1C-like, Sar1, MESK2, mRpL4, CG4440, nanos, CG11779, jagn, CG11964, Mapmodulin,
mth, Ptpmeg, Usp5, BtbVII, mRpL42, PIG-N, CG12163, bun, Sec24CD, snama, mi, RabX1, RpS30, Pif1B, Pif1A, CCT7, Cep135, osa, Pxt, jvl, eff, mnb, CG6788, prg, Agpat2,
rux, MCTS1, fra, eIF3c, CCHa1-R, grsm, Spc25, Lk, CG34039, chk, CG45092, TER94, Hsp110, Vps16A, TrpRS, Pep, klar, BORCS6, Bulli, CG10147, Spec2, RpL13A, Dph4, Ubc6, FAM21,
CG11180, sud1, PIG-S, CG11168, Mgat1, CG43308, tHMG1, CCT1, CaBP1, Srp14, EloB, Rs1, CG30373, gb, CG5815, psidin, a10, PIG-L, Fit2, CG9641, CG3165, Spn, Vps36, Liprin-beta, wmd,
levy, Sf3b1, Nle, Regnase-1, CG12118, CG18596, Tnpo-SR, Snapin, HemK2, nclb, CrebB, CG30016, CG30015, CG9135, Cubn2, CG14130, Pex10, CG12099, OstDelta, CG14488, PRL-1, EndoGI, TAF1B, Invadolysin, CG42759,
TTLL4A, IntS8, blp, CG9215, CG8097, CG5478, Or9a, Neb-cGP, Tpr2, Paip2, Dbp45A, CG13742, CG3760, CG30427, CG11030, bigmax, Hmu, Ehbp1, CG8950, Mov10, Sik3, CG2224, CDase, RpS2, PpD3,
CG34409, CG12948, Dci, Hsp70Ba, CG3744, CG31381, CG11089, Jwa, spin, udd, Cul4, Vps15, CG8420, wake, loco, Rrp40, Eno, pad, SF2, CG10565, CG42271, CG15362, CG15356, gammaCOP, Pp2A-29B,
CSN8, PGAP5, shtd, CG6299, CG6294, CG17816, ArgRS-m, stx, ras, aux, CG31516, Dpm3, robo1, Sirt7, CG4622, CG11413, CkIalpha, CG7650, CG5004, wkd, CG30195, CG2852, Yip1d1, CG7457, Pax,
CG13085, Alp12, omd, flfl, Mtch, Mkp, CG34140, THADA, Hers, Zdhhc8, BCL7-like, CG30349, CCT8, ND-B14.5A, stl, CycB, su(w[a]), Flo2, CG32590, Grx5, CG17129, Rab19, Der-2, Su(var)2-HP2, Sec61beta,
CG4707, CG42361, CG42360, GC1, CG12213, ArfGAP1, Usp47, DnaJ-1, Usp7, rump, inc, Sec61alpha, Daxx, CG14795, CG14657, Alg9, Ccdc85, Ndfip, Krn, CG7484, hppy, Map205, CG11200, IKKepsilon, CG8405,
CG31678, Sbf, aurA, Cap-D2, CG3281, Bub3, Pcif1, Galphaq, CG45086, Syx5, CG6761, CG5861, CG16711, CG31493, mip120, mrn, CG4853, CG12301, Bka, Idh3b, nmo, garz, Rab35, Pop4, CG8841,
SmD3, Oda, wgn, sra, CG4610, Bin1, Rab21, Coa7, Hira, CG30389, wfs1, Nup133, Atx2, CG15118, CG15111, jar, Socs16D, 312, Vps45, CG9393, Pop2, CG6928, Stt3B, CG11839, Mcm5,
Art1, rut, Scm, Dh44, asp, Tango6, Nak, alph, CG31041, dUTPase, Art8, lost, Ptp61F, CG9853, Rab39, Pdp, fwe, CkIIalpha-i1, Ggt-1, mute, Rab30, PIG-V, Caper, vimar, CG30156,
CG17002, a6, Rga, CG10038, Atu, Rab10, CG17068, Tmhs, Nup358, Meltrin, Lap1, Aprt, Agps, eIF4E6, RpS28a, Papss, Mgat2, CG1951, Axn, PIG-C, Dpm2, CG12016, vig, tko, UQCR-14,
scny, Ppat-Dpck, PIG-U, CG13097, bocks, CG8312, Atg14, side-VII, Pnn, CG4612, Brca2, unk, fax, Serinc, Asator, MYPT-75D, Sec3, COX7B, Pif1, CG3548, CG31776, ATPsynF, CG10347, ATP7, vers,
slo, Ppox, bcn92, Naa30A, CG11409, lectin-22C, Usp1, Su(dx), RtcB, IntS4, pod1, C3G, sav, Ublcp1, TfIIFalpha, Odj, CG9776, CG14645, CG1024, btn, Efa6, dgrn, Sec20, Rtf1, RpS29,
ewg, CG3777, CG9427, CG8319, Top1, CG15073, kis, mys, fs(1)h, Xbp1, CG9406, Ent1, gzl, NiPp1, CheA56a, CG6805, CG30122, zf30C, Sirt4, CG4119, CG11342, drn, lmgB, lmgA, CG17834,
Actbeta, ast, S, CG14561, wapl, eIF1A, Vps39, SP1029, Rubicon, Zip99C, CG34133, corolla, RpL26, ND-24, CG3902, CG31957, sel, magu, COX7A, Arl2, Nipsnap, Kpc1, CG42542, lds, CG10445,
Polr2J, CG15141, Tfb1, Arc2, Phm, Pask, Nsun5, CG42359, Ubr1, Sac1, Psf1, Mms19, Kat60, CG32318, Cdk2, jigr1, spas, Miro, Ptpmeg2, Scsalpha1, Trp1, GCS2beta, CG5131, nsl1, c(3)G,
Acyp2, ref(2)P, CG12096, Bap60, cm, sloth2, sloth1, ssh, Wdr33, Nmnat, CG2182, ecd, CG13806, mre11, Chc, Rpn10, RpL34a, Ogdh, Trmt61, yellow-f2, CG7488, heph, PhKgamma, CG2003, Slbp,
Rpn2, RIOK2, GlnRS, Nph, Nlp, Hsp83, CG14965, goe, Hip1, mRF1, CG9426, viaf, Nf1, Rrp46, Irp-1B, eIF2gamma, Su(var)3-9, Set, CG14314, cert, sut1, slv, Rad51D, CG8046, Atpalpha,
boca, Vps13, Rpe, cyst, Plap, CG5114, CG31922, rb, RfC3, Npl4, CHOp24, HDAC6, CG9114, beta-PheRS, Sumo, CG15390, Atxn7, sau, CG15387, CG31974, CG11454, FIG4, CNBP, CG9849, CG5757,
CG5098, ms(3)K81, Rb97D, CG5500, nonC, Spt3, DCAF12, CG4554, Upf1, Lhr, Bap55, Wdr92, SdhBL, Prestin, Pex1, Flacc, CG44774, mRpL47, Kdm3, Fkbp12, CG8176, AANATL4, smid, SMSr, Pi3K68D,
Vps29, Tfb4, fz3, Ptpa, CG9662, hfw, Mur2B, Ino80, Aptx, CG3740, CG6845, sov, CG10561, M6, HP4, Glg1, CG8209, ND-ASHI, Fum1, Ubc7, SMC3, neur, hyx, TTLL4B, X11L,
Cdep, ncm, mEFTs, Dhc36C, CG9515, CG5555, myd, CG7483, CG46309, CG11698, CG11694, CG7326, Dora, RNaseX25, CG1636, CG15343, wcy, CG4949, shi, MCU, Doa, CG9044, CG33203, CG14966, RhoGAPp190,
CG32554, polybromo, Desat1, CG46427, CG17207, Smurf, Nedd8, CG30105, Pde11, CG5721, CG15160, Jupiter, Uck, Lam, Hel25E, CG34290, chm, Tsr1, kug, Kap3, CG34348, l(2)k01209, cnk, Svil, trus,
Cont, Tom7, CG8229, CG33199, ReepB, Pfrx, scu, Swt1, CG8321, usp, Cyp6u1, CG4313, Ufsp1, Actn, dpr16, Taf7, EMC1, elm, MED27, cpb, P58IPK, RhoGAP19D, Fign, CG8837, CG4332,
CG4318, CG1812, CG16952, Sec8, CG8149, CG10600, her, Trpgamma, THG, Rnmt, Cul5, Bicra, bug, Diap2, Der-1, BubR1, timeout, STUB1, CG34308, CG8617, Vps13D, CG10973, Iswi, CG33672, Mvk,
su(sable), RpL18A, MESR4, Dredd, Coa8, CG14818, Caf1-55, CG31344, Tmem63, uno, tio, eag, Sap-r, CG9030, CG3626, nonA-l, fln, Nca, CG7646, Naa60, gudu, CG5149, raskol, squ, grp,
Ufc1, CG8389, snf, enc, Rab26, Pc, Cdk7, Ptp52F, Lis-1, tant, RhoGAP68F, ND-SGDH, Jon65Ai, milt, CheB93a, mbt, bdg, Cbp20, CG7218, CG4049, CG3253, Hsp60A, CG12081, Pcyt1, CG32313,
Orc5, Arpc1, Aatf, RpS10b, ckn, aPKC, Su(var)205, Ssb-c31a, Cog1, dock, Ccm3, CG6136, CG3862, CG9902, CG2765, Tsp39D, SmE, CG34132, cass, CG17712, CG17648, CG7920, Vago, CG2076, fab1,
CG33981, Zip48C, CG7881, CG3732, l(3)psg2, CG14270, CG10803, okr, CG3558, alpha-Man-IIb, CycA, eIF4A, chic, RanBPM, Pat1, pon, Alms1a, msl-1, CG10336, Alg3, Pka-R1, CG3618, muskelin, CG42788, CG33792,
mxc, Larp7, mkg-p, RpS13, Indy, Tpt, CG13667, elB, Vap33, Orai, RpS7, Anp, Syb, cyp33, Hmr, Hil, CG9945, CG34194, CG2124, row, Nup75, MED9, CG42518, r2d2, Herp,
mib1, Tpc1, tin, ssx, beg, EMC3, Dpy-30L1, CG6443, JMJD6, Muted, His2B:CG33904, His2B:CG33898, His2B:CG33896, His2B:CG33894, His2B:CG33892, His2B:CG33890, His2B:CG33868, His2A:CG33865, His2A:CG33862, His2A:CG33850, His2A:CG33847, His2A:CG33844, His2A:CG33841, His2A:CG33838, His2A:CG33835,
His2A:CG33832, His2A:CG33808, CG7071, Zaf1, CG14711, mRpL41, CG8079, htk, fy, emb, Torsin, Fnta, Cbp80, myo, ey, PPP4R2r, CG2887, CG11396, Unc-115a, shg, cpa, mu2, l(3)73Ah, Cnb, CG32163

Factor: CG10949 (uncharacterized protein)
